Rxrb (retinoid X receptor beta)
Mus musculus, RegNetwork

Targets (97):
- Acaa1a (acetyl-Coenzyme A acyltransferase 1A)
- Acaa1b (acetyl-Coenzyme A acyltransferase 1B)
- Acadl (acyl-Coenzyme A dehydrogenase, long-chain)
- Acadm (acyl-Coenzyme A dehydrogenase, medium chain)
- Acox1 (acyl-Coenzyme A oxidase 1, palmitoyl)
- Acox2 (acyl-Coenzyme A oxidase 2, branched chain)
- Acox3 (acyl-Coenzyme A oxidase 3, pristanoyl)
- Acsbg1 (acyl-CoA synthetase bubblegum family member 1)
- Acsbg2 (acyl-CoA synthetase bubblegum family member 2)
- Acsl1 (acyl-CoA synthetase long-chain family member 1)
- Acsl3 (acyl-CoA synthetase long-chain family member 3)
- Acsl4 (acyl-CoA synthetase long-chain family member 4)
- Acsl5 (acyl-CoA synthetase long-chain family member 5)
- Acsl6 (acyl-CoA synthetase long-chain family member 6)
- Adipoq (adiponectin, C1Q and collagen domain containing)
- Angptl4 (angiopoietin-like 4)
- Apoa1 (apolipoprotein A-I)
- Apoa2 (apolipoprotein A-II)
- Apoa5 (apolipoprotein A-V)
- Apoc3 (apolipoprotein C-III)
- Aqp7 (aquaporin 7)
- Cd36 (CD36 molecule)
- Cpt1a (carnitine palmitoyltransferase 1a, liver)
- Cpt1b (carnitine palmitoyltransferase 1b, muscle)
- Cpt1c (carnitine palmitoyltransferase 1c)
- Cpt2 (carnitine palmitoyltransferase 2)
- Cyp27a1 (cytochrome P450, family 27, subfamily a, polypeptide 1)
- Cyp4a10 (cytochrome P450, family 4, subfamily a, polypeptide 10)
- Cyp4a12a (cytochrome P450, family 4, subfamily a, polypeptide 12a)
- Cyp4a12b (cytochrome P450, family 4, subfamily a, polypeptide 12B)
- Cyp4a14 (cytochrome P450, family 4, subfamily a, polypeptide 14)
- Cyp4a29 (cytochrome P450, family 4, subfamily a, polypeptide 29)
- Cyp4a30b (cytochrome P450, family 4, subfamily a, polypeptide 30b)
- Cyp4a31 (cytochrome P450, family 4, subfamily a, polypeptide 31)
- Cyp4a32 (cytochrome P450, family 4, subfamily a, polypeptide 32)
- Cyp7a1 (cytochrome P450, family 7, subfamily a, polypeptide 1)
- Cyp8b1 (cytochrome P450, family 8, subfamily b, polypeptide 1)
- Dbi (diazepam binding inhibitor)
- Ehhadh (enoyl-Coenzyme A, hydratase/3-hydroxyacyl Coenzyme A dehydrogenase)
- Esr2 (estrogen receptor 2 (beta))
- Esrrb (estrogen related receptor, beta)
- Esrrg (estrogen-related receptor gamma)
- Fabp1 (fatty acid binding protein 1, liver)
- Fabp3 (fatty acid binding protein 3, muscle and heart)
- Fabp4 (fatty acid binding protein 4, adipocyte)
- Fads2 (fatty acid desaturase 2)
- Gk (glycerol kinase)
- Gk2 (glycerol kinase 2)
- Hmgcs2 (3-hydroxy-3-methylglutaryl-Coenzyme A synthase 2)
- Hnf4a (hepatic nuclear factor 4, alpha)
- Ilk (integrin linked kinase)
- Lpl (lipoprotein lipase)
- Me1 (malic enzyme 1, NADP(+)-dependent, cytosolic)
- Med1 (mediator complex subunit 1)
- Mmp1a (matrix metallopeptidase 1a (interstitial collagenase))
- Mmp1b (matrix metallopeptidase 1b (interstitial collagenase))
- Nr0b1 (nuclear receptor subfamily 0, group B, member 1)
- Nr0b2 (nuclear receptor subfamily 0, group B, member 2)
- Nr1d1 (nuclear receptor subfamily 1, group D, member 1)
- Nr1d2 (nuclear receptor subfamily 1, group D, member 2)
- Nr1h3 (nuclear receptor subfamily 1, group H, member 3)
- Nr1h4 (nuclear receptor subfamily 1, group H, member 4)
- Nr1i2 (nuclear receptor subfamily 1, group I, member 2)
- Nr1i3 (nuclear receptor subfamily 1, group I, member 3)
- Nr2c2ap (nuclear receptor 2C2-associated protein)
- Nr2e1 (nuclear receptor subfamily 2, group E, member 1)
- Nr2f6 (nuclear receptor subfamily 2, group F, member 6)
- Nr4a1 (nuclear receptor subfamily 4, group A, member 1)
- Nr4a2 (nuclear receptor subfamily 4, group A, member 2)
- Nr5a1 (nuclear receptor subfamily 5, group A, member 1)
- Nr5a2 (nuclear receptor subfamily 5, group A, member 2)
- Nrbf2 (nuclear receptor binding factor 2)
- Olr1 (oxidized low density lipoprotein (lectin-like) receptor 1)
- Pax8 (paired box 8)
- Pck1 (phosphoenolpyruvate carboxykinase 1, cytosolic)
- Pck2 (phosphoenolpyruvate carboxykinase 2 (mitochondrial))
- Pdpk1 (3-phosphoinositide dependent protein kinase 1)
- Plin1 (perilipin 1)
- Pltp (phospholipid transfer protein)
- Ppard (peroxisome proliferator activator receptor delta)
- Pparg (peroxisome proliferator activated receptor gamma)
- Rarg (retinoic acid receptor, gamma)
- Rorc (RAR-related orphan receptor gamma)
- Rxra (retinoid X receptor alpha)
- Scd1 (stearoyl-Coenzyme A desaturase 1)
- Scd2 (stearoyl-Coenzyme A desaturase 2)
- Scd3 (stearoyl-coenzyme A desaturase 3)
- Scd4 (stearoyl-coenzyme A desaturase 4)
- Scp2 (sterol carrier protein 2, liver)
- Slc27a1 (solute carrier family 27 (fatty acid transporter), member 1)
- Slc27a4 (solute carrier family 27 (fatty acid transporter), member 4)
- Sorbs1 (sorbin and SH3 domain containing 1)
- Tgif1 (TGFB-induced factor homeobox 1)
- Thrb (thyroid hormone receptor beta)
- Ubc (ubiquitin C)
- Ucp1 (uncoupling protein 1 (mitochondrial, proton carrier))
- Vdr (vitamin D (1,25-dihydroxyvitamin D3) receptor)
